congenital muscular dystrophy-dystroglycanopathy type A2
Drosophila melanogaster, Alliance of Genome Resources disease annotations

A congenital muscular dystrophy-dystroglycanopathy type A that has material basis in homozygous or compound heterozygous mutation in POMT2 on 14q24.3.

Identifier: DOID:0111240
Synonyms: congenital muscular dystrophy-dystroglycanopathy with brain and eye anomalies, type A2; MDDGA2; muscular dystrophy-dystroglycanopathy (congenital with brain and eye anomalies), type A, 2; Walker-Warburg syndrome or muscle-eye-brain disease, POMT2-related
Parent terms: is a congenital muscular dystrophy-dystroglycanopathy type A
Evidence codes: IEA electronic annotation

Associated genes (1):
- tw (twisted): implicated via orthology, IEA based on POMT2 (Hsa)
